Organism: Mus musculus
Source: Gene Ontology annotations
Aspect: biological process
Evidence codes: IEA electronic annotation; ISO sequence orthology

Genes annotated directly (1):
- Gdf9 (growth differentiation factor 9): involved in, IEA; ISO

Further genes annotated to more specific terms (3):
- Mfn2 (mitofusin 2)
- Retn (resistin)
- Runx1 (runt related transcription factor 1)

GO term: regulation of progesterone secretion
Any process that modulates the frequency, rate or extent of progesterone secretion.
Identifier: GO:2000870
Parent terms: is a regulation of female gonad development; is a regulation of steroid hormone secretion
Regulates: regulates progesterone secretion
Child terms with annotated genes: positive regulation of progesterone secretion (3)
